# microtubule organizing center organization

Organism: Arabidopsis thaliana
Source: Gene Ontology annotations
Aspect: biological process
Evidence codes: IBA biological aspect of ancestor; IEA electronic annotation

A process that is carried out at the cellular level which results in the assembly, arrangement of constituent parts, or disassembly of a microtubule organizing center, a structure from which microtubules grow.

Genes annotated directly (3):
- AUG7 (nuclear matrix protein): involved in, IBA
- AUG3 (HAUS augmin-like complex subunit): involved in, IBA
- AUG2 (HAUS augmin-like complex subunit): involved in, IEA

Identifier: GO:0031023
Synonyms: microtubule organising center organisation
Parent terms: is a microtubule-based process; is a cellular component organization; part of microtubule cytoskeleton organization
